# DRB

Organism: Homo sapiens
Source: Probes & Drugs

Targets (11):
- ALDH1A1 (aldehyde dehydrogenase 1 family member A1): biochemical pActivity 4.4
- CYP1A2 (cytochrome P450 family 1 subfamily A member 2): biochemical pActivity 4.65
- CYP2C19 (cytochrome P450 family 2 subfamily C member 19): biochemical pActivity 5.05
- CYP3A4 (cytochrome P450 family 3 subfamily A member 4): biochemical pActivity 4.85
- DNAB: biochemical pActivity 4.65
- FTL (ferritin light chain): biochemical pActivity 4.7
- HTT (huntingtin): biochemical pActivity 4.45
- LMNA (lamin A/C): biochemical pActivity 4.6
- NPSR1 (neuropeptide S receptor 1): biochemical pActivity 5.0
- RAD51 (RAD51 recombinase): biochemical pActivity 5.22
- RORC (RAR related orphan receptor C): biochemical pActivity 4.68
